Gene list: PMC7756074-Table 2.xlsx-SARSCoV2VsMockNHBE DN-Table S2 List Of Downregulated Expressed Genes Is SARS-CoV-2 Infected NHBE Cells Compred To Control
Species: Homo sapiens
Database: Enrichr library Rummagene signatures
Study: PMC7756074
Set type: gene sets mined from supplementary tables of open-access papers
Resource: https://rummagene.com/

Labelled down (14):
- ATG9B (autophagy related 9B)
- CXCL14 (C-X-C motif chemokine ligand 14)
- CYP4F3 (cytochrome P450 family 4 subfamily F member 3)
- IFITM10 (interferon induced transmembrane protein 10)
- MAP7D2 (MAP7 domain containing 2)
- MYLK (myosin light chain kinase)
- NANOS1 (nanos C2HC-type zinc finger 1)
- NID1 (nidogen 1)
- PPARGC1A (PPARG coactivator 1 alpha)
- RBM20 (RNA binding motif protein 20)
- STON1 (stonin 1)
- STON1-GTF2A1L (STON1-GTF2A1L readthrough)
- VTCN1 (V-set domain containing T cell activation inhibitor 1)
- ZNF488 (zinc finger protein 488)
